# Bloom syndrome

Organism: Drosophila melanogaster
Source: Alliance of Genome Resources disease annotations
Evidence codes: IEA electronic annotation

A syndrome characterized by sun sensitivity, short stature, predisposition to the development of cancer and genomic instability.

Associated genes (6):
- Blm (Bloom syndrome helicase): implicated, CEA (Blm<N2>) PMID:17507683; CEA (Blm<unspecified>) PMID:12522255; CEA (Blm<D2>|Blm<D3>) PMID:15501916; 10 more | implicated via orthology, IEA based on BLM (Hsa), Blm (Mmu), SGS1 (Sce), him-6 (Cel)
- cerv (cervantes): implicated via orthology, IEA based on Nsmce2 (Mmu)
- CG42299 (uncharacterized protein): implicated via orthology, IEA based on Nsmce2 (Mmu)
- CG42300 (uncharacterized protein): implicated via orthology, IEA based on Nsmce2 (Mmu)
- Dna2 (DNA replication helicase/nuclease 2): implicated via orthology, IEA based on DNA2 (Sce)
- qjt (quijote): implicated via orthology, IEA based on Nsmce2 (Mmu)

Identifier: DOID:2717
Synonyms: BLM; BLM-RELATED CONDITION; Bloom's syndrome; Bloom-Torre-Machacek syndrome; BLS; BS
Parent terms: is a autosomal recessive disease; is a DNA Repair-Deficiency Disorders; is a Microcephaly, Growth Restriction, and Increased Sister Chromatid Exchange
